SP6 (Sp6 transcription factor)
Homo sapiens, TFLink, small- and large-scale evidence

Targets (2):
TGFBR2, SPHK1
